# Chemical And Drug Induced Liver Injury

Organism: Homo sapiens
Source: Harmonizome dataset DisGeNET Gene-Disease Associations
Set type: disease
Association: gene-disease associations curated from genetic association studies
Measurement: genetic association by data aggregation from genome-wide association and other genetic association studies

Genes (333):
APOH G6PD JUND E2F1 HAO2 KITLG ALDH2 SUOX PPTC7 AIFM1 ARG1 H2AX TNF PTF1A NQO1 SGF29 RDH13 HLA-DQB1 NREP OGDH P4HB POLG DDB1 ANXA6 CADPS2
CELA1 SULT2B1 IL22 CLU PAH CDS1 DHRS7 SULT1C3 TLR5 LCN2 HLA-B ROBO1 SLC10A7 AASS DNAJB9 MCCC1 GGH CAMTA1 CP ENPP2 OAS1 ALDH9A1 MED1 MT-ND6 PDLIM5
CHRM3 SYTL2 LAP3 SLC25A29 CXCL1 SNX18 RASA1 SORD SELENBP1 PLAT FASN KRT18 GSTP1 IL11 IRAK1 SENP2 GSTM1 GFER S100A11 OR51E2 GSTT1 SRP72 IFNG IGF1 BAX
CFH SOD3 ENG CPS1 HBA2 F3 CCT3 EPHX1 GPT PGM1 GADD45A SLC22A8 NR0B2 ALDH1L2 BAD FCMR NR1I3 NR2F2 BDKRB2 CYP3A4 AK4 ACOX3 SOD2 ENDOG TAGLN2
CCT5 ABI1 ALDOB MMP9 ERLEC1 TCTN1 FAS IL6 UGT1A9 SESN2 LGALS3 LTB4R CTSE PRKDC HRH2 EIF4EBP2 SYT14 ABCC2 TF IFNA2 GGT1 NDUFS3 BLVRB HPD ATP6V1D
NR5A2 BDH1 CYP2B6 MMP2 GCLC ARNT NR1I2 ACTB FLT1 NOTCH1 EDEM1 REEP5 CYP2C19 USP5 CSF3 MAP3K5 NAT2 PPARA COL3A1 IL18 COMT MAT1A UNC93B1 CAT CYP2A6
MTPN FADS1 BPNT1 HPX CYP8B1 SPP1 TMEM117 GSN SERPINA1 CDC25B CFAP20 TSBP1 GSR DGAT2 HSPA8 HPRT1 NOX4 ABCB1 TTR TMEM38B PEX11A CCL2 DSC2 CYP2C9 GSTM2
FTL GOT1 IL1A PCYT1A TBXA2R GCLM C19orf81 CCDC14 VWF GANAB IL17A FADD HSPA5 FGA ITPR1 PUM1 DNAJC12 PAN2 EIF2AK1 FGF21 GDI1 VIM NEBL PDK4 CRP
VEGFA UBA5 GSTM4 DLAT COL14A1 LRAT TMED7 ATOH8 ENO1 IL1R2 DHFR ADIPOQ OCIAD1 MST1R SOD1 XYLB HAMP ATG5 RBP1 MDH1 APOE AGT CCDC80 BTD ABCC1
FADS2 GPT2 TBXAS1 HACL1 MTHFR CPB2 GPD1 IL4 PC CYP1A2 CABP1 NFE2L2 TLR4 SLC10A1 TPD52 LTF GRK4 CTNNB1 ECHDC1 GDA HMGB1 ECHS1 TUBB4B PPARG F2RL3
IL1B SERPINA6 LBP HAVCR1 ST6GAL1 PYGL NR1H4 CAST SLPI GSTM3 PRKCD TALDO1 MST1 ACTN4 FMO3 CCR2 POLR2G ZDHHC23 PTPRD ME1 CASP8 PNRC1 APOA1 WASL CXCL10
KNG1 PLS3 PARK7 IMMT PZP SHC1 ANXA2 PNP TUBA1A CYP2E1 SERPING1 MAP1LC3B RGN ACSL1 HLA-DRB1 NME2 CANX BRD4 C3 DBT PON1 GSTO1 PCOLCE TGFBR1 COQ9
CKB TMEM164 PTGS2 AMBP RAB31 RIPK3 LPL PLG HLA-A GSTA4 CA3 NR1H3 ACTR3 PANX1 SLC13A4 LRBA ASTN2 GC RAD51B CAP1 HMOX1 SORL1 HADHA ERN1 AHR
SULT1E1 ADAM8 ADA NFXL1 CYP2A7 SPIN2A KRT8 ALB

Link: https://www.disgenet.org/browser/0/1/0/C4277682
